# hypothalamus cell differentiation

Organism: Canis lupus familiaris
Source: Gene Ontology annotations
Aspect: biological process
Evidence codes: IEA electronic annotation

The differentiation of cells that will contribute to the structure and function of the hypothalamus.

Genes annotated directly (1):
- HAP1 (huntingtin associated protein 1): involved in, IEA

Further genes annotated to more specific terms (4):
NRP2 SEMA3E NDNF PLXNA1

Identifier: GO:0021979
Parent terms: is a cell differentiation; part of hypothalamus development
Child terms with annotated genes: hypothalamus gonadotrophin-releasing hormone neuron differentiation (4)
